# Submandibular gland stem cell, Submandibular gland

Organism: Mus musculus
Source: CellMarker 2.0
Tissue: Submandibular gland
Condition: normal

Marker genes (1):
- Kit (Kit proto-oncogene receptor tyrosine kinase): experiment (PMID 21998334)

Cell Ontology: CL:0000034
Papers: A novel aldehyde dehydrogenase-3 activator leads to adult salivary stem cell enrichment in vivo. Clinical cancer research : an official journal of the American Association for Cancer Research 2011 (PMID 21998334)
